# Traumatic occlusion

Organism: Homo sapiens
Source: DisGeNET, all sources
Class: Disease or Syndrome

Score below 0.1, mostly text-mined (15):
SERPINH1, CRK, MAPK14, MT-CO2, MAPK1, MAPK3, MAPK8, PTGS2, AIMP2, GRAP2, YAP1, AHSA1, RNF19A, POLDIP2, MTCO2P12

UMLS: C2363866
